Organism: Homo sapiens
Source: Gene Ontology annotations
Aspect: biological process
Evidence codes: IMP mutant phenotype

Genes annotated directly (1):
- MED25 (mediator complex subunit 25): involved in, IMP (has participant mediator complex) PMID:17641689

GO term: positive regulation of mediator complex assembly
Any process that activates or increases the frequency, rate or extent of mediator complex assembly.
Identifier: GO:2001178
Parent terms: is a positive regulation of protein-containing complex assembly; is a regulation of mediator complex assembly
Regulates: positively regulates mediator complex assembly
